# MutLalpha complex

Organism: Arabidopsis thaliana
Source: Gene Ontology annotations
Aspect: cellular component
Evidence codes: IBA biological aspect of ancestor

A heterodimer involved in the recognition of base-base and small insertion/deletion mismatches. In human the complex consists of two subunits, MLH1 and PMS2.

Genes annotated directly (2):
- MLH1 (MUTL-homologue 1): part of, IBA
- PMS1 (DNA mismatch repair protein): part of, IBA

Identifier: GO:0032389
Synonyms: MLH1/PMS2 complex; MutL-alpha complex
Parent terms: is a mismatch repair complex; is a nuclear protein-containing complex
